microRNA set: AAAGUGC
Species: Homo sapiens
Database: miEAA, miRBase Seed family mature

microRNAs (8):
- hsa-miR-519d-3p
- hsa-miR-93-5p
- hsa-miR-106b-5p
- hsa-miR-106a-5p
- hsa-miR-526b-3p
- hsa-miR-17-5p
- hsa-miR-20a-5p
- hsa-miR-20b-5p
